GO term: negative regulation of phosphatidylserine biosynthetic process
Species: Saccharomyces cerevisiae S288C
Database: Gene Ontology annotations
Description: Any process that stops, prevents or reduces the frequency, rate or extent of phosphatidylserine biosynthetic process.
Identifier: GO:1900469
Synonyms: down regulation of phosphatidylserine anabolism; down regulation of phosphatidylserine biosynthesis; down regulation of phosphatidylserine biosynthetic process; down regulation of phosphatidylserine formation; down regulation of phosphatidylserine synthesis; down-regulation of phosphatidylserine anabolism
Parent terms: is a negative regulation of phospholipid biosynthetic process; is a regulation of phosphatidylserine biosynthetic process
Regulates: negatively regulates phosphatidylserine biosynthetic process
Aspect: biological process
Evidence codes: IMP mutant phenotype

Genes annotated directly (1):
- DEP1 (Rpd3L histone deacetylase complex subunit DEP1): involved in, IMP PMID:8056324
